Organism: Mus musculus (genes given as human orthologs)
Source: Harmonizome dataset ENCODE Transcription Factor Binding Site Profiles (part 1 of 4)
Set type: transcription factor binding site profile
Association: gene-transcription factor binding site profile associations by binding of transcription factor near transcription start site of gene in cell line
Measurement: transcription factor DNA-binding by ChIP-seq

Genes (9731):
A4GALT, AAAS, AACS, AAGAB, AAK1, AAMDC, AAMP, AAR2, AARS1, AARS2, AARSD1, AASDH, AASDHPPT, AATF, ABCA1, ABCA2, ABCA3, ABCA5, ABCA7, ABCB10, ABCB6, ABCB7, ABCB8, ABCB9, ABCC1,
ABCC10, ABCC4, ABCC5, ABCD1, ABCD3, ABCD4, ABCE1, ABCF1, ABCF2, ABCF3, ABCG1, ABCG2, ABHD1, ABHD10, ABHD11, ABHD12, ABHD13, ABHD14A, ABHD14B, ABHD15, ABHD16A, ABHD17A, ABHD17B, ABHD17C, ABHD18,
ABHD2, ABHD4, ABHD5, ABHD6, ABHD8, ABI1, ABI2, ABI3, ABL1, ABL2, ABRACL, ABRAXAS1, ABRAXAS2, ABT1, ABTB1, ABTB2, ABTB3, ACAA1, ACAA2, ACAD10, ACAD11, ACAD8, ACAD9, ACADL, ACADM,
ACADS, ACADSB, ACADVL, ACAP2, ACAT1, ACAT2, ACBD3, ACBD4, ACBD5, ACBD6, ACCS, ACD, ACER3, ACIN1, ACKR3, ACLY, ACO1, ACO2, ACOT13, ACOT2, ACOT7, ACOT8, ACOT9, ACOX1, ACOX3,
ACP1, ACP2, ACP6, ACSF2, ACSF3, ACSL1, ACSL3, ACSL4, ACSL5, ACSL6, ACSS1, ACSS2, ACTB, ACTG1, ACTL6A, ACTL6B, ACTMAP, ACTN1, ACTN3, ACTN4, ACTR10, ACTR1A, ACTR1B, ACTR2, ACTR3,
ACTR3B, ACTR5, ACTR6, ACTR8, ACVR1B, ACVR2A, ACVR2B, ACY1, ACYP1, ADA, ADAM10, ADAM15, ADAM17, ADAM19, ADAM8, ADAM9, ADAMTS10, ADAMTS13, ADAMTS6, ADAMTS7, ADAMTSL5, ADAP1, ADAR, ADARB1, ADAT1,
ADAT2, ADAT3, ADCK1, ADCK2, ADCK5, ADCY4, ADCY9, ADD1, ADGRA2, ADGRE1, ADGRE5, ADGRL1, ADH5, ADHFE1, ADI1, ADIPOR1, ADISSP, ADK, ADM, ADNP, ADNP2, ADO, ADORA2A, ADORA2B, ADPGK,
ADPRM, ADPRS, ADRM1, ADSL, ADSS1, ADSS2, ADTRP, AEBP2, AEN, AFDN, AFF1, AFF3, AFF4, AFG1L, AFG2A, AFG2B, AFG3L1P, AFG3L2, AFMID, AFP, AFTPH, AGAP3, AGBL2, AGBL3, AGBL5,
AGFG1, AGFG2, AGGF1, AGK, AGL, AGO1, AGO2, AGO3, AGO4, AGPAT1, AGPAT2, AGPAT4, AGPAT5, AGPS, AGTPBP1, AGTRAP, AHCTF1, AHCY, AHCYL1, AHCYL2, AHDC1, AHI1, AHNAK, AHR, AHSA1,
AHSA2P, AICDA, AIF1, AIFM1, AIFM2, AIG1, AIM2, AIMP1, AIMP2, AIP, AIRIM, AIRN, AJM1, AK2, AK3, AK4, AK8, AKAP1, AKAP10, AKAP12, AKAP13, AKAP19, AKAP8, AKAP8L, AKAP9,
AKIP1, AKIRIN1, AKIRIN2, AKNA, AKR1A1, AKR1B1, AKR1B10, AKR7A2, AKT1, AKT1S1, AKT2, AKTIP, ALAD, ALAS1, ALCAM, ALDH16A1, ALDH2, ALDH3A2, ALDH4A1, ALDH6A1, ALDH7A1, ALDH9A1, ALDOA, ALDOC, ALG1,
ALG10B, ALG11, ALG12, ALG13, ALG14, ALG2, ALG3, ALG5, ALG6, ALG8, ALG9, ALKBH1, ALKBH2, ALKBH3, ALKBH5, ALKBH6, ALKBH7, ALKBH8, ALMS1, ALPK1, ALPL, ALS2, ALYREF, AMACR, AMBRA1,
AMD1, AMD1P2, AMDHD1, AMER1, AMER3, AMFR, AMIGO1, AMIGO2, AMMECR1, AMMECR1L, AMN, AMPD2, AMZ2, ANAPC1, ANAPC10, ANAPC11, ANAPC13, ANAPC15, ANAPC16, ANAPC2, ANAPC4, ANAPC5, ANAPC7, ANGEL1, ANGPTL4,
ANGPTL6, ANK2, ANK3, ANKFY1, ANKH, ANKHD1, ANKIB1, ANKK1, ANKLE1, ANKLE2, ANKMY2, ANKRA2, ANKRD10, ANKRD11, ANKRD12, ANKRD13A, ANKRD13B, ANKRD13C, ANKRD13D, ANKRD16, ANKRD17, ANKRD24, ANKRD26, ANKRD27, ANKRD28,
ANKRD33B, ANKRD35, ANKRD37, ANKRD39, ANKRD40, ANKRD42, ANKRD44, ANKRD46, ANKRD49, ANKRD50, ANKRD52, ANKRD54, ANKRD55, ANKRD6, ANKRD9, ANKS1A, ANKS3, ANKZF1, ANLN, ANO10, ANO6, ANO8, ANP32B, ANP32E, ANTKMT,
ANTXR2, ANXA11, ANXA3, ANXA4, ANXA5, ANXA6, ANXA7, ANXA8, AP1AR, AP1G1, AP1G2, AP1M1, AP1S1, AP1S2, AP1S3, AP2A1, AP2A2, AP2B1, AP2M1, AP2S1, AP3B1, AP3B2, AP3D1, AP3M1, AP3M2,
AP3S1, AP3S2, AP4B1, AP4E1, AP4M1, AP4S1, AP5B1, AP5M1, AP5S1, AP5Z1, APAF1, APBA1, APBA3, APBB1IP, APBB3, APC, APEH, APEX1, APEX2, APH1A, APH1B, API5, APIP, APLF, APLP2,
APMAP, APOBEC1, APOBR, APOLD1, APOO, APOOL, APP, APPBP2, APPL1, APPL2, APRT, APTX, AQR, ARAF, ARAP1, ARAP2, ARB2A, ARCN1, AREL1, ARF1, ARF3, ARF4, ARF5, ARF6, ARFGAP1,
ARFGAP2, ARFGAP3, ARFGEF1, ARFGEF2, ARFIP1, ARFIP2, ARGLU1, ARHGAP1, ARHGAP10, ARHGAP11A, ARHGAP12, ARHGAP15, ARHGAP17, ARHGAP18, ARHGAP19, ARHGAP20, ARHGAP21, ARHGAP24, ARHGAP25, ARHGAP26, ARHGAP30, ARHGAP31, ARHGAP33, ARHGAP35, ARHGAP39,
ARHGAP4, ARHGAP45, ARHGAP9, ARHGDIA, ARHGDIB, ARHGDIG, ARHGEF1, ARHGEF10, ARHGEF11, ARHGEF12, ARHGEF25, ARHGEF28, ARHGEF39, ARHGEF4, ARHGEF40, ARHGEF6, ARHGEF9, ARID1A, ARID1B, ARID2, ARID3B, ARID4A, ARID4B, ARID5A, ARID5B,
ARIH1, ARIH2, ARK2N, ARL1, ARL10, ARL11, ARL13B, ARL14EP, ARL15, ARL16, ARL2, ARL2BP, ARL3, ARL4A, ARL4C, ARL4D, ARL5A, ARL5B, ARL5C, ARL6IP1, ARL6IP4, ARL6IP5, ARL6IP6, ARL8A, ARL8B,
ARMC1, ARMC10, ARMC5, ARMC6, ARMC7, ARMC8, ARMC9, ARMCX2, ARMCX3, ARMCX4, ARMCX5, ARMH1, ARMH3, ARNT, ARPC1A, ARPC1B, ARPC2, ARPC3, ARPC4, ARPC5, ARPC5L, ARPP19, ARRB1, ARRB2, ARRDC1,
ARRDC2, ARRDC3, ARSA, ARSG, ARSK, ART1, ARV1, ARVCF, AS3MT, ASAH1, ASAP2, ASAP3, ASB1, ASB13, ASB15, ASB3, ASB4, ASB6, ASB7, ASCC1, ASCC2, ASCC3, ASCL2, ASCL4, ASF1A,
ASF1B, ASH2L, ASL, ASNSD1, ASPH, ASPHD1, ASPM, ASPSCR1, ASRGL1, ASS1, ASTE1, ASTL, ASXL2, ATAD1, ATAD2, ATAD2B, ATAD5, ATAT1, ATE1, ATF1, ATF2, ATF3, ATF4, ATF5, ATF6,
ATF6B, ATF7, ATG10, ATG101, ATG12, ATG13, ATG14, ATG16L1, ATG16L2, ATG2A, ATG2B, ATG3, ATG4A, ATG4B, ATG4D, ATG5, ATG7, ATG9A, ATIC, ATL1, ATL2, ATL3, ATM, ATMIN, ATN1,
ATOH8, ATOSA, ATOSB, ATOX1, ATP10D, ATP11B, ATP11C, ATP13A1, ATP13A2, ATP13A3, ATP1A1, ATP1B3, ATP23, ATP2A2, ATP2A3, ATP2B1, ATP2B4, ATP2C1, ATP5F1A, ATP5F1B, ATP5F1C, ATP5F1D, ATP5F1E, ATP5IF1, ATP5MC1,
ATP5MC2, ATP5MC3, ATP5ME, ATP5MF, ATP5MG, ATP5MJ, ATP5MK, ATP5PB, ATP5PD, ATP5PF, ATP5PO, ATP6AP1, ATP6AP2, ATP6V0A1, ATP6V0A2, ATP6V0B, ATP6V0C, ATP6V0D1, ATP6V0E1, ATP6V1A, ATP6V1B2, ATP6V1C1, ATP6V1D, ATP6V1E1, ATP6V1F,
ATP6V1G1, ATP6V1G2, ATP6V1H, ATP7A, ATP7B, ATP8A1, ATP8B2, ATP9B, ATPAF1, ATPAF2, ATPSCKMT, ATR, ATRAID, ATRIP, ATRN, ATRNL1, ATRX, ATXN1, ATXN10, ATXN1L, ATXN2, ATXN2L, ATXN3, ATXN7, ATXN7L1,
ATXN7L2, ATXN7L3, AUH, AUP1, AURKA, AURKB, AVEN, AVL9, AVPI1, AXIN1, AXIN2, AZI2, AZIN1, B2M, B3GALNT2, B3GALT4, B3GAT3, B3GNT2, B3GNT5, B3GNT9, B4GALNT1, B4GALNT4, B4GALT1, B4GALT3, B4GALT5,
B4GALT7, B9D1, B9D2, BABAM1, BABAM2, BACC1, BACE2, BACH1, BAG1, BAG2, BAG4, BAG5, BAG6, BAHCC1, BAHD1, BAIAP2, BAK1, BAMBI, BANF1, BAP1, BARD1, BARHL1, BATF, BATF3, BAX,
BAZ1A, BAZ1B, BAZ2A, BAZ2B, BBC3, BBIP1, BBLN, BBOF1, BBS1, BBS10, BBS12, BBS2, BBS4, BBS5, BBS7, BBS9, BBX, BCAM, BCAP29, BCAP31, BCAR3, BCAS2, BCAS3, BCAT1, BCAT2,
BCCIP, BCDIN3D, BCKDHA, BCKDK, BCL10, BCL11A, BCL2, BCL2A1, BCL2L11, BCL2L12, BCL2L13, BCL2L2, BCL3, BCL6, BCL6B, BCL7A, BCL7B, BCL7C, BCL9, BCLAF1, BCLAF3, BCO2, BCOR, BCORL1, BCR,
BCS1L, BDP1, BECN1, BEND3, BEND5, BEND6, BET1, BET1L, BFAR, BHLHA15, BICD2, BICDL1, BICRAL, BID, BIN2, BIN3, BIRC2, BIRC3, BIRC5, BIRC6, BIVM, BKGD, BLCAP, BLK, BLM,
BLMH, BLNK, BLOC1S1, BLOC1S2, BLOC1S3, BLOC1S4, BLOC1S5, BLOC1S6, BLTP1, BLTP2, BLTP3A, BLTP3B, BLVRA, BLVRB, BLZF1, BMF, BMI1, BMP2K, BMP5, BMP6, BMP8A, BMPR1A, BMPR2, BMS1, BMX,
BNIP1, BNIP2, BNIP3, BNIP3L, BOD1, BOD1L1, BOLA1, BOLA2, BOLA3, BOP1, BORA, BORCS5, BORCS6, BORCS8, BPGM, BPHL, BPNT1, BPNT2, BPTF, BRAF, BRAP, BRAT1, BRCA1, BRCA2, BRCC3,
BRD1, BRD10, BRD3, BRD4, BRD7, BRD8, BRD9, BRF1, BRF2, BRI3BP, BRIP1, BRIX1, BRK1, BRME1, BRMS1, BRMS1L, BRPF1, BRPF3, BRWD1, BRWD3, BSCL2, BSDC1, BSG, BSND, BST2,
BTAF1, BTBD1, BTBD10, BTBD17, BTBD19, BTBD2, BTBD6, BTBD7, BTBD8, BTBD9, BTD, BTF3, BTF3L4, BTG1, BTG2, BTG3, BTK, BTN1A1, BTNL2, BUB1, BUB1B, BUB3, BUD13, BUD23, BUD31,
BYSL, BZW1, BZW2, C10orf71, C10orf88, C11orf24, C11orf58, C11orf68, C11orf71, C12orf43, C12orf57, C12orf60, C14orf119, C14orf93, C15orf40, C15orf61, C15orf62, C16orf46, C16orf54, C16orf86, C16orf90, C17orf100, C17orf58, C17orf75, C18ORF21,
C18orf32, C18orf54, C19orf12, C19orf25, C19orf44, C19orf47, C19orf53, C1D, C1GALT1, C1GALT1C1, C1orf174, C1orf198, C1orf21, C1orf216, C1orf35, C1orf50, C1orf52, C1orf54, C1orf74, C1QBP, C1QTNF6, C20orf173, C21orf91, C22orf23, C2CD2L,
C2CD3, C2CD5, C2orf42, C2orf68, C2orf69, C2orf76, C2orf81, C3orf18, C3orf38, C4orf33, C4orf46, C5orf15, C5orf22, C5orf24, C5orf52, C6orf118, C6orf120, C6orf136, C6orf47, C6orf62, C6orf89, C7orf25, C8G, C8orf33, C8orf58,
C8orf76, C8orf82, C9orf40, C9orf43, C9orf78, C9orf85, CA12, CA13, CAAP1, CAB39, CAB39L, CABCOCO1, CABIN1, CABLES2, CABP1, CABYR, CACFD1, CACNA1F, CACNA1G, CACNB1, CACNB4, CACNG2, CACNG3, CACTIN, CACUL1,
CACYBP, CAD, CAGE1, CALCOCO1, CALCRL, CALHM1, CALHM2, CALM1, CALM2, CALM3, CALR, CALR3, CALU, CAMK1D, CAMK2A, CAMK2D, CAMK2G, CAMK2N1, CAMK2N2, CAMKK1, CAMKK2, CAMKMT, CAMLG, CAMSAP1, CAMSAP2,
CAMTA1, CAMTA2, CAND1, CAND2, CANT1, CANX, CAP1, CAPG, CAPN1, CAPN10, CAPN2, CAPN5, CAPN7, CAPNS1, CAPRIN1, CAPRIN2, CAPZA1, CAPZA2, CAPZB, CARD11, CARD19, CARD6, CARF, CARHSP1, CARM1,
CARMIL3, CARNMT1, CARS1, CARS2, CASC3, CASD1, CASK, CASKIN2, CASP1, CASP2, CASP3, CASP4, CASP6, CASP7, CASP8, CASP8AP2, CASP9, CASS4, CAST, CASTOR2, CAT, CATSPER2, CATSPERD, CBARP, CBFA2T2,
CBFA2T3, CBFB, CBL, CBLB, CBLL1, CBLN3, CBR1, CBR3, CBR4, CBX1, CBX2, CBX4, CBX6, CBX7, CBX8, CBY1, CC2D1A, CC2D1B, CCAR1, CCAR2, CCDC102A, CCDC112, CCDC117, CCDC12, CCDC122,
CCDC124, CCDC126, CCDC127, CCDC134, CCDC137, CCDC138, CCDC14, CCDC142, CCDC146, CCDC15, CCDC157, CCDC167, CCDC17, CCDC171, CCDC174, CCDC18, CCDC180, CCDC181, CCDC191, CCDC22, CCDC25, CCDC28A, CCDC28B, CCDC30, CCDC32,
CCDC34, CCDC38, CCDC39, CCDC40, CCDC43, CCDC47, CCDC50, CCDC51, CCDC57, CCDC59, CCDC6, CCDC61, CCDC66, CCDC69, CCDC71, CCDC71L, CCDC77, CCDC78, CCDC80, CCDC85B, CCDC85C, CCDC86, CCDC87, CCDC88A, CCDC88B,
CCDC88C, CCDC9, CCDC90B, CCDC91, CCDC92, CCDC93, CCDC97, CCHCR1, CCL22, CCL25, CCM2, CCN4, CCNA2, CCNB1, CCNB2, CCNC, CCND2, CCND3, CCNDBP1, CCNE1, CCNE2, CCNF, CCNG1, CCNG2, CCNH,
CCNI, CCNJ, CCNK, CCNL1, CCNO, CCNQP1, CCNT1, CCNT2, CCNY, CCNYL1, CCP110, CCPG1, CCR10, CCR4, CCRL2, CCS, CCSAP, CCSER2, CCT2, CCT3, CCT4, CCT5, CCT6A, CCT6B, CCT7,
CCT8, CCZ1, CD151, CD164, CD180, CD19, CD1D, CD2, CD200, CD24, CD274, CD28, CD2AP, CD2BP2, CD300A, CD300LF, CD300LG, CD320, CD37, CD38, CD40, CD44, CD46, CD47, CD48,
CD5, CD52, CD53, CD55, CD59, CD5L, CD68, CD69, CD70, CD72, CD79A, CD79B, CD80, CD81, CD83, CD86, CD9, CD99L2, CDADC1, CDAN1, CDC123, CDC14A, CDC16, CDC20, CDC23,
CDC25A, CDC25B, CDC25C, CDC26, CDC27, CDC34, CDC37, CDC37L1, CDC40, CDC42, CDC42BPA, CDC42BPB, CDC42EP2, CDC42EP3, CDC42EP4, CDC42EP5, CDC42SE1, CDC42SE2, CDC45, CDC50A, CDC5L, CDC6, CDC7, CDC73, CDCA2,
CDCA3, CDCA4, CDCA5, CDCA7, CDCA7L, CDCA8, CDH24, CDIN1, CDIP1, CDIPT, CDK1, CDK10, CDK11B, CDK12, CDK13, CDK14, CDK16, CDK17, CDK18, CDK19, CDK2, CDK2AP1, CDK2AP2, CDK4, CDK5,
CDK5R1, CDK5RAP1, CDK5RAP2, CDK5RAP3, CDK6, CDK7, CDK8, CDK9, CDKL1, CDKL2, CDKL3, CDKL4, CDKL5, CDKN1A, CDKN1B, CDKN2AIP, CDKN2C, CDKN3, CDNF, CDPF1, CDR2, CDS2, CDT1, CDV3, CDYL2,
CEACAM1, CEBPB, CEBPD, CEBPG, CEBPZ, CECR2, CELA1, CELF1, CELF6, CELSR3, CEMIP2, CENATAC, CENPA, CENPB, CENPC, CENPE, CENPF, CENPH, CENPI, CENPK, CENPL, CENPM, CENPN, CENPO, CENPP,
CENPQ, CENPS, CENPT, CENPU, CENPV, CENPW, CEP104, CEP120, CEP128, CEP131, CEP15, CEP152, CEP162, CEP164, CEP170B, CEP19, CEP192, CEP20, CEP250, CEP295, CEP350, CEP41, CEP44, CEP55, CEP57,
CEP57L1, CEP63, CEP68, CEP70, CEP72, CEP76, CEP78, CEP83, CEP85, CEP85L, CEP89, CEP95, CEP97, CEPT1, CERCAM, CERK, CERS2, CERS5, CERT1, CETN2, CETN3, CFAP119, CFAP184, CFAP20, CFAP206,
CFAP210, CFAP276, CFAP298, CFAP299, CFAP300, CFAP36, CFAP410, CFAP418, CFAP43, CFAP44, CFAP52, CFAP57, CFAP58, CFAP65, CFAP68, CFAP74, CFAP77, CFAP96, CFDP1, CFI, CFL1, CFL2, CFLAR, CFP, CGGBP1,
CGN, CGRRF1, CHAC1, CHAC2, CHAF1A, CHAF1B, CHAMP1, CHCHD1, CHCHD10, CHCHD2, CHCHD3, CHCHD4, CHCHD5, CHCHD6, CHCHD7, CHD1, CHD1L, CHD3, CHD4, CHD6, CHD7, CHD9, CHEK1, CHEK2, CHERP,
CHFR, CHGB, CHIC2, CHID1, CHKA, CHKB, CHLSN, CHM, CHMP1A, CHMP1B, CHMP2A, CHMP2B, CHMP3, CHMP4B, CHMP5, CHMP6, CHMP7, CHORDC1, CHPF, CHPF2, CHPT1, CHRAC1, CHRM4, CHRNB1, CHRNB2,
CHRNB4, CHST11, CHST12, CHST14, CHST15, CHST3, CHST7, CHSY1, CHTF18, CHTF8, CHTOP, CHUK, CHURC1, CIAO1, CIAO2A, CIAO2B, CIAO3, CIAPIN1, CIB1, CIBAR1, CIBAR2, CIC, CILK1, CIMAP1B, CIMAP2,
CINP, CIP2A, CIPC, CIRBP, CIRSR, CISD1, CISD2, CISD3, CISH, CIT, CITED1, CITED2, CITED4, CIZ1, CKAP2, CKAP2L, CKAP4, CKLF, CKS1B, CKS2, CLASP1, CLASP2, CLASRP, CLBA1, CLCC1,
CLCN2, CLCN3, CLCN4, CLCN5, CLCN6, CLCN7, CLDN12, CLDN25, CLDN4, CLDN6, CLEC16A, CLEC2D, CLHC1, CLIC1, CLIC4, CLIC5, CLINT1, CLIP1, CLIP2, CLK1, CLK2, CLK3, CLK4, CLN3, CLN5,
CLN6, CLNS1A, CLOCK, CLP1, CLPP, CLPTM1, CLPTM1L, CLPX, CLSPN, CLSTN1, CLTA, CLTB, CLTC, CLUH, CLYBL, CMAS, CMC1, CMC2, CMIP, CMPK1, CMPK2, CMSS1, CMTM3, CMTM4, CMTM6,
CMTM7, CMTM8, CMTR1, CMTR2, CNBD2, CNBP, CNDP2, CNEP1R1, CNIH1, CNIH4, CNN2, CNN3, CNNM2, CNNM3, CNNM4, CNOT1, CNOT10, CNOT11, CNOT12, CNOT2, CNOT3, CNOT4, CNOT6, CNOT6L, CNOT8,
CNOT9, CNP, CNPPD1, CNPY1, CNPY2, CNPY3, CNPY4, CNR2, CNST, CNTD1, CNTN2, CNTNAP1, CNTROB, COA3, COA4, COA5, COA6, COA7, COA8, COASY, COBLL1, COG1, COG2, COG3, COG4,
COG5, COG6, COG7, COG8, COIL, COL5A3, COLGALT1, COMMD1, COMMD10, COMMD2, COMMD3, COMMD4, COMMD5, COMMD6, COMMD7, COMMD8, COMMD9, COMT, COMTD1, COP1, COPA, COPB1, COPB2, COPE, COPG1,
COPG2, COPRS, COPS2, COPS3, COPS4, COPS5, COPS6, COPS7A, COPS7B, COPS8, COPS9, COQ10A, COQ10B, COQ2, COQ3, COQ4, COQ5, COQ6, COQ7, COQ8A, COQ8B, COQ9, CORO1A, CORO1B, CORO1C,
CORO2A, CORO6, CORO7, COTL1, COX10, COX11, COX14, COX15, COX16, COX17, COX18, COX19, COX20, COX4I1, COX5A, COX5B, COX6A1, COX6B1, COX6C, COX7A1, COX7A2, COX7A2L, COX7B, COX8A, COXFA4,
COXFA4L3, CPAP, CPD, CPEB2, CPEB3, CPEB4, CPLANE1, CPLANE2, CPLX2, CPLX3, CPM, CPNE1, CPNE3, CPNE4, CPOX, CPPED1, CPSF1, CPSF2, CPSF3, CPSF4, CPSF6, CPSF7, CPT1A, CPT2, CR1L,
CRADD, CRAMP1, CRAT, CRBN, CRCP, CREB1, CREB3, CREB3L1, CREB3L2, CREBBP, CREBL2, CREBRF, CREBZF, CREG1, CRELD1, CRELD2, CRH, CRIM1, CRIP1, CRIP2, CRIPT, CRK, CRKL, CRLF2, CRLF3,
CRLS1, CRMP1, CRNKL1, CROCC, CROT, CRTAP, CRTC1, CRTC2, CRTC3, CRY1, CRY2, CRYBG1, CRYL1, CRYZ, CRYZL1, CS, CSDE1, CSE1L, CSF1, CSF2RB, CSF2RBP1, CSGALNACT1, CSGALNACT2, CSK, CSNK1A1,
CSNK1D, CSNK1E, CSNK1G1, CSNK1G2, CSNK1G3, CSNK2A1, CSNK2A2, CSNK2B, CSPP1, CSRNP2, CSRP1, CST3, CSTA, CSTB, CSTF1, CSTF2, CSTF2T, CSTF3, CSTPP1, CTBP1, CTBS, CTC1, CTCF, CTDNEP1, CTDP1,
CTDSP1, CTDSP2, CTDSPL2, CTH, CTNNA3, CTNNAL1, CTNNB1, CTNNBIP1, CTNNBL1, CTNND1, CTNS, CTPS1, CTPS2, CTR9, CTSA, CTSB, CTSC, CTSD, CTSE, CTSH, CTSL, CTSO, CTSS, CTSZ, CTU1,
CTU2, CTXN3, CUEDC2, CUL1, CUL2, CUL3, CUL4A, CUL5, CUL7, CUTA, CUTC, CUX1, CWC15, CWC22, CWC25, CWC27, CWF19L2, CXCL10, CXCR4, CXCR5, CXorf38, CXXC1, CXXC5, CYB561, CYB561A3,
CYB561D1, CYB561D2, CYB5A, CYB5B, CYB5D1, CYB5D2, CYB5R1, CYB5R3, CYB5R4, CYBA, CYBB, CYC1, CYCS, CYFIP1, CYFIP2, CYLD, CYP20A1, CYP2U1, CYP39A1, CYP4F3, CYP4V2, CYP51A1, CYREN, CYRIA, CYRIB,
CYSLTR1, CYSRT1, CYTH1, CYTH2, CYTH4, CYTIP, CZIB, D2HGDH, DAAM1, DACT3, DAD1, DAG1, DAGLB, DALRD3, DANCR, DAND5, DAP, DAP3, DAPK2, DAPK3, DAPP1, DARS1, DARS2, DAXX, DAZAP1,
DAZAP2, DBF4, DBI, DBNDD2, DBNL, DBP, DBR1, DBT, DCAF1, DCAF10, DCAF11, DCAF12, DCAF13, DCAF15, DCAF17, DCAF4, DCAF5, DCAF6, DCAF7, DCAF8, DCAKD, DCBLD1, DCBLD2, DCK, DCLRE1A,
DCLRE1B, DCLRE1C, DCP1A, DCP1B, DCP2, DCPH1, DCPS, DCTN1, DCTN2, DCTN3, DCTN4, DCTN5, DCTN6, DCTPP1, DCUN1D1, DCUN1D2, DCUN1D3, DCUN1D5, DCXR, DDA1, DDAH2, DDB1, DDB2, DDHD1, DDHD2,
DDI2, DDIAS, DDIT3, DDIT4, DDIT4L, DDOST, DDR1, DDRGK1, DDT, DDX1, DDX10, DDX11, DDX18, DDX19A, DDX20, DDX21, DDX23, DDX24, DDX25, DDX27, DDX28, DDX31, DDX39A, DDX39B, DDX3X,
DDX41, DDX42, DDX46, DDX47, DDX49, DDX5, DDX50, DDX51, DDX52, DDX54, DDX55, DDX56, DDX59, DDX6, DECR1, DECR2, DEDD, DEDD2, DEF6, DEF8, DEGS1, DEK, DELE1, DENND10, DENND11,
DENND1A, DENND1B, DENND1C, DENND2A, DENND3, DENND4A, DENND4B, DENND4C, DENND5A, DENND6A, DENND6B, DENR, DEPDC1B, DEPDC5, DEPDC7, DEPTOR, DERA, DERL2, DERL3, DESI1, DESI2, DET1, DEXI, DFFA, DFFB,
DGAT1, DGAT2, DGCR2, DGCR8, DGKD, DGKE, DGKG, DGKI, DGKQ, DGKZ, DGUOK, DHCR24, DHCR7, DHDDS, DHDH, DHFR, DHODH, DHPS, DHRS1, DHRS11, DHRS13, DHRS3, DHRS4, DHRS7, DHRS7B,
DHX15, DHX16, DHX29, DHX30, DHX32, DHX33, DHX34, DHX35, DHX36, DHX37, DHX38, DHX40, DHX57, DHX8, DHX9, DIABLO, DIAPH1, DIAPH3, DICER1, DIDO1, DIMT1, DIO1, DIO2, DIP2A, DIP2B,
DIPK1A, DIS3, DIS3L, DIS3L2, DISP2, DKC1, DKKL1, DLAT, DLD, DLEC1, DLEU2, DLG1, DLGAP5, DLL1, DLL4, DLST, DLX4, DMAC1, DMAC2, DMAC2L, DMAP1, DMTF1, DMXL1, DMXL2, DNA2,
DNAAF1, DNAAF10, DNAAF19, DNAAF2, DNAAF4, DNAAF5, DNAAF6, DNAAF9, DNAH1, DNAI1, DNAI2, DNAI3, DNAI4, DNAI7, DNAJA1, DNAJA2, DNAJA3, DNAJA4, DNAJB1, DNAJB11, DNAJB12, DNAJB14, DNAJB2, DNAJB4, DNAJB6,
DNAJB9, DNAJC1, DNAJC10, DNAJC11, DNAJC12, DNAJC13, DNAJC14, DNAJC15, DNAJC16, DNAJC17, DNAJC18, DNAJC19, DNAJC2, DNAJC21, DNAJC22, DNAJC24, DNAJC25, DNAJC27, DNAJC28, DNAJC3, DNAJC30, DNAJC4, DNAJC7, DNAJC8, DNAJC9,
DNAL1, DNAL4, DNALI1, DNASE1L1, DNASE1L3, DNASE2, DND1, DNLZ, DNM1L, DNM2, DNMBP, DNMT3A, DNMT3B, DNPEP, DNPH1, DNTTIP1, DNTTIP2, DOCK10, DOCK11, DOCK2, DOCK4, DOCK6, DOCK8, DOCK9, DOHH,
DOK1, DOK3, DOK4, DOLK, DOLPP1, DONSON, DOP1A, DOP1B, DORIP1, DOT1L, DPAGT1, DPCD, DPF2, DPF3, DPH1, DPH2, DPH3, DPH5, DPH6, DPH7, DPM1, DPM2, DPM3, DPP3, DPP7,
DPP8, DPP9, DPY19L1, DPY19L4, DPYSL2, DR1, DRAM2, DRAP1, DRC10, DRC11, DRC2, DRC3, DRC4, DRC7, DRC8, DRC9, DRG1, DRG2, DROSHA, DSCC1, DSCR8, DSN1, DST, DSTN, DSTYK,
DTD1, DTD2, DTL, DTNB, DTNBP1, DTWD1, DTWD2, DTX1, DTX2, DTX3, DTX3L, DTX4, DTYMK, DUS1L, DUS2, DUS3L, DUS4L, DUSP1, DUSP10, DUSP11, DUSP12, DUSP14, DUSP16, DUSP18, DUSP19,
DUSP2, DUSP22, DUSP23, DUSP28, DUSP3, DUSP4, DUSP5, DUSP6, DUSP7, DUSP8, DUT, DVL2, DVL3, DXO, DYDC1, DYM, DYNC1H1, DYNC1I2, DYNC1LI1, DYNC1LI2, DYNC2H1, DYNC2I1, DYNC2I2, DYNC2LI1, DYNLL1,
DYNLRB1, DYNLRB2, DYNLT1, DYNLT3, DYNLT4, DYRK1A, DYRK2, DYRK3, DYSF, DZANK1, DZIP3, E2F1, E2F2, E2F3, E2F4, E2F5, E2F6, E2F7, E2F8, E4F1, EAF1, EAF2, EAPP, EARS2, EBAG9,
EBF3, EBI3, EBNA1BP2, EBP, EBPL, ECD, ECE1, ECE2, ECH1, ECHDC1, ECHDC2, ECHDC3, ECHS1, ECI1, ECI2, ECPAS, ECSIT, ECT2, ECT2L, EDC3, EDC4, EDEM2, EDEM3, EDF1, EDN1,
EDRF1, EEA1, EED, EEF1A1, EEF1AKMT1, EEF1AKMT2, EEF1AKMT3, EEF1B2, EEF1D, EEF1E1, EEF1G, EEF2, EEF2K, EEF2KMT, EEFSEC, EEIG1, EEIG2, EEPD1, EFCAB11, EFCAB14, EFCAB7, EFHB, EFHD1, EFHD2, EFL1,
EFNA1, EFNA2, EFNA4, EFNA5, EFNB1, EFR3A, EFR3B, EFTUD2, EGLN1, EGLN2, EGR1, EGR2, EHBP1, EHBP1L1, EHD2, EHD3, EHD4, EHHADH, EHMT1, EHMT2, EI24, EID1, EID2B, EIF1, EIF1AD,
EIF1AX, EIF1B, EIF2A, EIF2AK1, EIF2AK2, EIF2AK3, EIF2AK4, EIF2B1, EIF2B2, EIF2B3, EIF2B4, EIF2B5, EIF2D, EIF2S1, EIF2S2, EIF2S3, EIF3A, EIF3B, EIF3C, EIF3D, EIF3E, EIF3F, EIF3G, EIF3H, EIF3I,
EIF3J, EIF3K, EIF3L, EIF3M, EIF4A1, EIF4A2, EIF4A3, EIF4B, EIF4E, EIF4E2, EIF4E3, EIF4EBP1, EIF4EBP2, EIF4ENIF1, EIF4G1, EIF4G2, EIF4G3, EIF4H, EIF5, EIF5A, EIF5B, EIF6, EIPR1, ELAC1, ELAC2

Set: SIN3A_CH12.LX_mm9_1
